positive regulation of autophagosome assembly
Saccharomyces cerevisiae S288C, Gene Ontology annotations

Any process that activates or increases the frequency, rate or extent of autophagic vacuole assembly.

Identifier: GO:2000786
Synonyms: positive regulation of autophagic vacuole assembly; positive regulation of autophagosome biosynthesis; positive regulation of autophagosome formation
Parent terms: is a positive regulation of macroautophagy; is a positive regulation of vacuole organization; is a positive regulation of organelle assembly; is a regulation of autophagosome assembly
Regulates: positively regulates autophagosome assembly
Aspect: biological process
Evidence codes: IEA electronic annotation; IGI genetic interaction; IMP mutant phenotype

Genes annotated directly (9):
- RTS1 (protein phosphatase 2A regulatory subunit RTS1): involved in, IGI with CDC55 PMID:27973551
- PPH22 (phosphoprotein phosphatase 2A catalytic subunit PPH22): involved in, IGI with PPH21 PMID:27973551; IEA
- YVH1 (tyrosine protein phosphatase YVH1): involved in, IMP (part of autophagy) PMID:26125457; IMP (part of cellular response to nitrogen starvation) PMID:26125457
- PPH21 (phosphoprotein phosphatase 2A catalytic subunit PPH21): involved in, IGI with PPH22 PMID:27973551; IEA
- ATG11 (autophagy protein ATG11): involved in, IGI with ATG17 PMID:18077553
- CDC14 (phosphoprotein phosphatase CDC14): involved in, IMP PMID:29694832
- CDC55 (protein phosphatase 2A regulatory subunit CDC55): involved in, IGI with RTS1 PMID:27973551
- ATG17 (protein kinase regulatory subunit ATG17): involved in, IGI with ATG11 PMID:18077553
- PIK1 (1-phosphatidylinositol 4-kinase): involved in, IMP PMID:31125705
